# glands

Organism: Homo sapiens
Source: Harmonizome dataset GeneRIF Biological Term Annotations
Set type: biological term
Association: gene-biological term associations from literature-supported statements describing functions of genes
Measurement: association by literature curation

Genes (235):
AANAT, ABCD1, ACHE, ADAM17, ADIPOQ, ADM, AHR, ALDH2, ALDH3A1, ALOX15, AMACR, APP, AQP5, AR, AREG, ARG2, ASMT, ASPH, ATP12A, BCL2, BDKRB1, BDKRB2, BEST1, BIRC5, BMI1,
BMP2, BMP5, BPIFA1, BPIFB1, BRAF, BRCA1, BRCA2, BRIP1, CALCA, CASR, CCND1, CD24, CD44, CDH1, CDKN2A, CEACAM5, CFTR, CHGA, CNR1, CNR2, COL17A1, CREBBP, CRISP3, CRTC1, CRTC3,
CSE1L, CTNNB1, CTSE, CX3CL1, CX3CR1, CXCL14, CYP26A1, CYP3A4, CYSLTR1, CYSLTR2, DCD, DEFB1, DLL4, EDA, EDAR, EGF, EGFR, EIF2AK3, ERBB2, ERG, ERP29, ESR1, ESR2, ESRRB, ETV6,
EWSR1, EZH2, F2RL1, FADS2, FAS, FASLG, FGF10, FGF2, FGF23, FGF7, FGFR1, FOXP3, FPR2, FURIN, GABARAP, GABARAPL1, GATA3, GATA6, GCM2, GDNF, GHRL, GLP1R, GNAS, HGF, HIC1,
HLA-G, HMGA2, HMGB1, HRH3, HSD11B1, IFNG, IGF2, IGFBP7, IL17A, IL18, IL1B, IL21, IL23A, IL6, IL7R, ITGA1, ITGA2, KISS1, KIT, KL, KLK14, KRT14, KRT18, KRT19, KRT5,
KRT7, KRT72, KRT77, KRT8, LCN2, LGALS3, LGR5, LRP6, LTB, MAML2, MAP1LC3A, MAPK1, MEN1, MET, MIR21, MKI67, MME, MMP1, MRAP2, MSX1, MTNR1A, MUC1, MUC4, MUC5AC, MUC5B,
NBL1, NCR3, NES, NFE2L2, NGF, NLRP3, NNT, NOS3, NOTCH1, NOTCH4, NPPA, NR0B1, NR1H3, NR1I2, NR1I3, NR2C1, NR4A1, NR5A1, NTRK3, PAX8, PDE4D, PDPN, PGR, PIM1, PLAG1,
PLEC, PRKAA1, PRKAA2, PRKAR1A, PRKCD, PROK1, PSMB9, PTEN, PTPRD, QRFP, RARB, RARG, RELA, RETN, RO60, RRM2B, RXRA, RXRG, SCG2, SERPINB5, SFRP2, SFTPA1, SHH, SLC16A7, SLC27A4,
SLC39A1, SLC5A5, SPP1, SSB, STAT1, TBCE, TFF1, TFF3, TGFB1, TGFBI, TGM4, TH, TIMP1, TIMP2, TJP1, TLK1, TLR2, TLR4, TLR7, TLR9, TMPRSS2, TMSB10, TMSB4X, TNF, TNFSF12,
TP53, TP63, TRIM21, TSHR, TSPO, TXN, VEGFA, VIP, WNT7A, WT1
